# mmu00563 GlycosylphosphatidylinositolGPI anchor biosynthesis

Organism: Mus musculus
Source: miEAA, miRWalk Pathways mature

microRNAs (8):
mmu-let-7b-5p, mmu-miR-149-5p, mmu-miR-19b-3p, mmu-miR-24-3p, mmu-miR-26a-5p, mmu-miR-301b-3p, mmu-miR-30e-5p, mmu-miR-541-5p
